Gene list: Cataract-glaucoma syndrome ORPHA:162
Species: Homo sapiens
Database: Enrichr library Orphanet Augmented 2021
Set type: genes associated with a disease
Resource: http://www.orphadata.org/

Genes (101):
- MAPK12 (mitogen-activated protein kinase 12)
- EYA4 (EYA transcriptional coactivator and phosphatase 4)
- CKM (creatine kinase, M-type)
- TLX3 (T cell leukemia homeobox 3)
- MACROD1 (mono-ADP ribosylhydrolase 1)
- SBK3 (SH3 domain binding kinase family member 3)
- SIX1 (SIX homeobox 1)
- ART5 (ADP-ribosyltransferase 5)
- TNNC1 (troponin C1, slow skeletal and cardiac type)
- FLNC (filamin C)
- DHRS7C (dehydrogenase/reductase 7C)
- HOXC9 (homeobox C9)
- CHRND (cholinergic receptor nicotinic delta subunit)
- TRIM54 (tripartite motif containing 54)
- CIMAP1D (CIMAP1 family member D)
- SMPX (small muscle protein X-linked)
- KLHL40 (kelch like family member 40)
- HOXA11 (homeobox A11)
- KLF14 (KLF transcription factor 14)
- TBX1 (T-box transcription factor 1)
- KBTBD13 (kelch repeat and BTB domain containing 13)
- PLCD3 (phospholipase C delta 3)
- RPL7P3 (ribosomal protein L7 pseudogene 3)
- SAMD11 (sterile alpha motif domain containing 11)
- JPH2 (junctophilin 2)
- KLHL41 (kelch like family member 41)
- PITX3 (paired like homeodomain 3)
- C1QL4 (complement C1q like 4)
- MYADML2 (myeloid associated differentiation marker like 2)
- MYL1 (myosin light chain 1)
- MYF5 (myogenic factor 5)
- GBX1 (gastrulation brain homeobox 1)
- HES7 (hes family bHLH transcription factor 7)
- ADPRHL1 (ADP-ribosylhydrolase like 1)
- ASB5 (ankyrin repeat and SOCS box containing 5)
- ERFE (erythroferrone)
- VGLL2 (vestigial like family member 2)
- KAZALD1 (Kazal type serine peptidase inhibitor domain 1)
- PACSIN3 (protein kinase C and casein kinase substrate in neurons 3)
- SBK2 (SH3 domain binding kinase family member 2)
- ART1 (ADP-ribosyltransferase 1)
- FBP2 (fructose-bisphosphatase 2)
- CAV3 (caveolin 3)
- ASB10 (ankyrin repeat and SOCS box containing 10)
- CDK16 (cyclin dependent kinase 16)
- MYOD1 (myogenic differentiation 1)
- PRSS56 (serine protease 56)
- ATP2A1 (ATPase sarcoplasmic/endoplasmic reticulum Ca2+ transporting 1)
- LBX1 (ladybird homeobox 1)
- MYOG (myogenin)
- CGB7 (chorionic gonadotropin subunit beta 7)
- TEAD4 (TEA domain transcription factor 4)
- HOXC10 (homeobox C10)
- FOXO6 (forkhead box O6)
- DLX2 (distal-less homeobox 2)
- CDH15 (cadherin 15)
- SYPL2 (synaptophysin like 2)
- PKN3 (protein kinase N3)
- HOXC5 (homeobox C5)
- RBM24 (RNA binding motif protein 24)
- RGS9BP (regulator of G protein signaling 9 binding protein)
- CDR2L (cerebellar degeneration related protein 2 like)
- MAFA (MAF bZIP transcription factor A)
- LRRC30 (leucine rich repeat containing 30)
- SIX5 (SIX homeobox 5)
- MYLK2 (myosin light chain kinase 2)
- SMTNL2 (smoothelin like 2)
- HSPB3 (heat shock protein family B (small) member 3)
- MYPN (myopalladin)
- PPDPFL (pancreatic progenitor cell differentiation and proliferation factor like)
- TMEM52 (transmembrane protein 52)
- SIX2 (SIX homeobox 2)
- FZD9 (frizzled class receptor 9)
- NXN (nucleoredoxin)
- HOXC11 (homeobox C11)
- DUSP13B (dual specificity phosphatase 13B)
- PITX2 (paired like homeodomain 2)
- MYL6B (myosin light chain 6B)
- MYF6 (myogenic factor 6)
- GBX2 (gastrulation brain homeobox 2)
- CILP2 (cartilage intermediate layer protein 2)
- HOXC6 (homeobox C6)
- POPDC3 (popeye domain cAMP effector 3)
- HOXC8 (homeobox C8)
- ANKRD2 (ankyrin repeat domain 2)
- FOXC2 (forkhead box C2)
- CACNA1S (calcium voltage-gated channel subunit alpha1 S)
- NOTUM (notum, palmitoleoyl-protein carboxylesterase)
- GAMT (guanidinoacetate N-methyltransferase)
- WNT9A (Wnt family member 9A)
- SIX4 (SIX homeobox 4)
- CORO6 (coronin 6)
- CAVIN4 (caveolae associated protein 4)
- SYDE1 (synapse defective Rho GTPase activating protein 1)
- VAX2 (ventral anterior homeobox 2)
- KCNJ12 (potassium inwardly rectifying channel subfamily J member 12)
- MAMSTR (MEF2 activating motif and SAP domain containing transcriptional regulator)
- ACTA1 (actin alpha 1, skeletal muscle)
- TNNT1 (troponin T1, slow skeletal type)
- TNNI3 (troponin I3, cardiac type)
- STC2 (stanniocalcin 2)
